Gene set: MZT2B
Species: Homo sapiens
Database: Harmonizome dataset NURSA Protein-Protein Interactions
Description: mitotic spindle organizing protein 2B.  (NCBI Entrez Gene Database, 80097)
Link: http://www.ncbi.nlm.nih.gov/gene/80097
Set type: interacting protein
Association: protein-protein associations by co-occurrence of proteins in complexes recovered using IP-MS
Measurement: protein complex by immuno-precipitation followed by mass spectrometry

Genes (8):
TUBGCP3, TUBG1, NEDD1, TUBGCP2, TUBGCP6, TUBG2, TUBGCP4, TUBGCP5
